Organism: Homo sapiens
Source: Enrichr library HuBMAP ASCT plus B augmented w RNAseq Coexpression
Set type: marker genes of a cell type
Resource: https://hubmapconsortium.github.io/ccf-asct-reporter/

Genes (99):
- PLVAP (plasmalemma vesicle associated protein)
- HTRA3 (HtrA serine peptidase 3)
- CD34 (CD34 molecule)
- DUSP6 (dual specificity phosphatase 6)
- LTBR (lymphotoxin beta receptor)
- NECTIN2 (nectin cell adhesion molecule 2)
- GNG11 (G protein subunit gamma 11)
- RAB32 (RAB32, member RAS oncogene family)
- LEPROT (leptin receptor overlapping transcript)
- SLC16A5 (solute carrier family 16 member 5)
- SUCNR1 (succinate receptor 1)
- ANPEP (alanyl aminopeptidase, membrane)
- HLX (H2.0 like homeobox)
- MYL9 (myosin light chain 9)
- HEBP1 (heme binding protein 1)
- LRRC32 (leucine rich repeat containing 32)
- GMPR (guanosine monophosphate reductase)
- THBD (thrombomodulin)
- MPO (myeloperoxidase)
- TEK (TEK receptor tyrosine kinase)
- SUSD1 (sushi domain containing 1)
- LDLRAD2 (low density lipoprotein receptor class A domain containing 2)
- TPSAB1 (tryptase alpha/beta 1)
- CPA3 (carboxypeptidase A3)
- TGFBR2 (transforming growth factor beta receptor 2)
- EVA1B (eva-1 homolog B)
- SMIM3 (small integral membrane protein 3)
- TNS1 (tensin 1)
- ETS2 (ETS proto-oncogene 2, transcription factor)
- SLC40A1 (solute carrier family 40 member 1)
- TGFBI (transforming growth factor beta induced)
- RCN3 (reticulocalbin 3)
- IL13RA1 (interleukin 13 receptor subunit alpha 1)
- GATA1 (GATA binding protein 1)
- FES (FES proto-oncogene, tyrosine kinase)
- GATA2 (GATA binding protein 2)
- MS4A3 (membrane spanning 4-domains A3)
- ANGPT1 (angiopoietin 1)
- RALB (RAS like proto-oncogene B)
- NFE2 (nuclear factor, erythroid 2)
- SERPING1 (serpin family G member 1)
- VAMP3 (vesicle associated membrane protein 3)
- PLXND1 (plexin D1)
- LPCAT2 (lysophosphatidylcholine acyltransferase 2)
- TAL1 (TAL bHLH transcription factor 1, erythroid differentiation factor)
- EGFL7 (EGF like domain multiple 7)
- PEAR1 (platelet endothelial aggregation receptor 1)
- VWF (von Willebrand factor)
- IFITM3 (interferon induced transmembrane protein 3)
- BST1 (bone marrow stromal cell antigen 1)
- DAB2 (DAB adaptor protein 2)
- MYADM (myeloid associated differentiation marker)
- STAB1 (stabilin 1)
- GIPC3 (GIPC PDZ domain containing family member 3)
- IGFBP7 (insulin like growth factor binding protein 7)
- SERPINB6 (serpin family B member 6)
- RHOBTB1 (Rho related BTB domain containing 1)
- CAPN11 (calpain 11)
- HBD (hemoglobin subunit delta)
- PTGS1 (prostaglandin-endoperoxide synthase 1)
- PTTG1IP (PTTG1 interacting protein)
- ACTN1 (actinin alpha 1)
- LATS2 (large tumor suppressor kinase 2)
- ELANE (elastase, neutrophil expressed)
- GSN (gelsolin)
- CTSG (cathepsin G)
- THBS1 (thrombospondin 1)
- MMRN1 (multimerin 1)
- ITGA5 (integrin subunit alpha 5)
- LGALS12 (galectin 12)
- CTSA (cathepsin A)
- CEBPD (CCAAT enhancer binding protein delta)
- MEST (mesoderm specific transcript)
- ERG (ETS transcription factor ERG)
- S100A6 (S100 calcium binding protein A6)
- ENG (endoglin)
- RRAS (RAS related)
- DYTN (dystrotelin)
- DDAH2 (DDAH family member 2, ADMA-independent)
- HDC (histidine decarboxylase)
- ZYX (zyxin)
- HHEX (hematopoietically expressed homeobox)
- FAM124B (family with sequence similarity 124 member B)
- HGF (hepatocyte growth factor)
- CDA (cytidine deaminase)
- FHL3 (four and a half LIM domains 3)
- EMILIN1 (elastin microfibril interfacer 1)
- TNFRSF1A (TNF receptor superfamily member 1A)
- SLC35D2 (solute carrier family 35 member D2)
- TIMP1 (TIMP metallopeptidase inhibitor 1)
- MYCT1 (MYC target 1)
- SERPINB1 (serpin family B member 1)
- PRSS57 (serine protease 57)
- HPGDS (hematopoietic prostaglandin D synthase)
- CYTL1 (cytokine like 1)
- RHAG (Rh associated glycoprotein)
- MGST2 (microsomal glutathione S-transferase 2)
- TRPC2 (transient receptor potential cation channel subfamily C member 2 (pseudogene))
- PYGL (glycogen phosphorylase L)

Gene list: Common Myeloid Progenitor (Cmp) (id:127)
